Organism: Homo sapiens
Source: Enrichr library Azimuth Cell Types 2021
Set type: marker genes of a cell type
Resource: https://azimuth.hubmapconsortium.org/

Genes (10):
PHGR1, ANXA13, TM4SF5, COL22A1, GHRL, OLFML3, DEFB1, VSTM2L, BHMT, ASGR1

Gene set: Epsilon Islet Cell CL0005019
